Organism: Mus musculus
Source: miEAA, GO Annotations indirect mature

microRNAs (1):
mmu-miR-133a-3p

microRNA set: cellular response to bile acid (GO:1903413)
